GOBP_ACYLGLYCEROL_TRANSPORT
Homo sapiens, MSigDB 2026.2.Hs, GO biological process

acylglycerol transport

Exact source: GO:0034196

Members (11):
ANGPTL3, ANGPTL4, APOH, CD36, CETP, DENND5B, LPCAT3, LPL, MIR30C1, MTTP, PRAP1
